Organism: Mus musculus
Source: MouseCyc, ConsensusPathDB

Genes (2):
Aoc1 Hnmt

Pathway: histamine degradation
